Organism: Homo sapiens
Source: Harmonizome dataset COSMIC Cell Line Gene Mutation Profiles
Set type: cell line
Association: gene-cell line associations by mutation of gene in cell line
Measurement: gene mutation by data aggregation

Genes (234):
FRG1 TDH SERTAD4 DNM3 MAP1A HSD3B1 HOXD4 USH1C MUC6 PPARGC1B COMMD7 EPB41 FUS SLC7A8 NID2 NDUFA2 SEC23B PCDHA5 TMEM98 ERCC6 CCDC9 POFUT1 DCLK3 NDUFS6 CNST
NOX1 TPTE BRCA2 AKAP6 NCR3LG1 SPINT1 BLTP2 SLC30A8 TYRO3 UNC13C EMB ULK3 TOP1 CNTNAP4 TNXB PEAR1 TP53 AGXT2 ZNF579 CSMD1 TAF1 LIPM ABCB10 ATP10B TMEM63A
OR2F2 GZMM DSC1 CAMSAP2 FGF14 EYS NUDCD1 RXRB ARMC9 TRIP12 FLNA OTOL1 GKN1 RAPGEF1 TRIP11 CSNK1D STK11IP NXPE4 ZBTB41 HECW1 KLK5 PPFIA3 FBXO46 DPP10 SLC22A9
LTBP4 PLSCR1 FOXA3 GCNT4 SORL1 ADAMTS19 SLC35A2 MSI1 CTSA LRBA TEKT5 HSD11B1 FOLH1B IGSF21 ACACA MUC4 DNAAF2 SPTBN1 OR5P2 IBA57 PAX9 CHD7 IGFLR1 ATP10A DPAGT1
GABRA6 LRRD1 DYNC1H1 GLI2 PIK3CA ATRX CCDC40 RHD PFKFB2 CCR7 ALPK3 SLITRK3 ERP27 TSC2 NAALADL1 ATP13A3 LCE3E THBS3 FANCI GRIA2 RUSC2 PPP6R1 FNBP4 PRKAA1 CELA1
TRIM3 KRT86 MACF1 ZKSCAN3 AVIL SLC6A3 CPSF3 CHRNA9 SRP54 NDST3 PHACTR1 PTPRT CNTLN HDX SVEP1 PLCB1 CENPI EEA1 SUSD3 GRIK1 HEATR1 PER2 CHI3L1 KIR3DX1 ABLIM1
PMS2 TENM1 ATP1A4 TYK2 FAM171A1 ZCCHC8 ANKS1B TRIM42 RBM39 KCNU1 DTNA XIRP1 PTPRF TECTA H2BC8 VSIG10 HS3ST4 LRRC49 HYCC1 SLC45A2 ZNF350 IL6R FER1L6 XDH TFPT
ATP5F1A FOCAD ADPRHL1 TRPM7 CCDC138 HIP1 IKBKB ZNF432 HSP90AB1 TTN TOR1AIP1 CLASP1 CRACD NLRC4 CLVS2 DNAJC21 MAGOHB WDSUB1 COL4A5 ANK2 RHBDF1 LRRC8C SLC16A2 NWD2 TET2
PLB1 PGM5 MYO3A SBNO1 KRT1 TRIM51 FAM107B SPOPL GABRA2 SGMS1 APOA1 ANK1 NRXN3 ADSS2 LARS2 NOL9 ALPK2 TMPPE DCAF13 DCTN6 TMPRSS11E MACC1 LAMB4 CCDC14 KANK4
POP1 P2RX7 CASC3 PPP1R3A OR1N1 KIR3DL2 ZNF569 KLHDC9 CNTN5

Gene list: HCC38
